cholate 7-alpha-dehydrogenase (NAD+) activity
Sus scrofa, Gene Ontology annotations

Catalysis of the reaction: cholate + NAD+ = -3alpha,12-alpha-dihydroxy-7-oxo--5beta-cholanate + H+ + NADH.

Identifier: GO:0008709
Parent terms: is a steroid dehydrogenase activity, acting on the CH-OH group of donors, NAD or NADP as acceptor
Aspect: molecular function
Evidence codes: IEA electronic annotation

Genes annotated directly (1):
- HSD17B10 (hydroxysteroid 17-beta dehydrogenase 10): enables, IEA
